Gene list: PMC6224081-pone.0206811.s005.xlsx-collagen-3D-UP-KEGG-Unnamed 2
Species: Homo sapiens
Database: Enrichr library Rummagene signatures
Study: PMC6224081
Set type: gene sets mined from supplementary tables of open-access papers
Resource: https://rummagene.com/

Labelled up (1116):
AADAT, AASS, ABCD3, ABI2, ABL2, ACADM, ACADSB, ACAP2, ACAT1, ACER3, ACP1, ACSL3, ACSL4, ACVR2A, ADAM10, ADAM17, ADK, ADO, ADPRM, ADSS2, AFDN, AGA, AGL, AGPAT4, AGPS,
AK3, AKT3, ALDH1L2, ALG10, ALG10B, ALG13, ALG9, AMD1, AMY1A, AMY1B, AMY1C, AMY2A, AMY2B, ANAPC13, ANAPC4, ANAPC5, ANAPC7, ANGPT1, AP1G1, AP1S2, AP3B1, AP3M1, AP3S1, AP4E1, AP4S1,
APAF1, APC, APIP, APPL1, AQR, ARF6, ARFGAP3, ARG2, ARHGAP5, ARHGEF12, ARHGEF6, ASAH1, ASAP1, ASAP2, ASH1L, ATF2, ATF6, ATG12, ATG3, ATG4C, ATG5, ATM, ATP1B1, ATP2B1, ATP2B4,
ATP5F1C, ATP5MC3, ATP5MG, ATP5MGL, ATP5PB, ATP6V0A2, ATP6V1A, ATP6V1C1, ATP6V1D, ATP6V1G1, ATR, ATXN3, AUH, AZI2, B3GALNT1, B3GNT2, B3GNT5, B4GALT4, B4GALT6, BAG2, BCAS2, BCAT1, BCL10, BDH2, BDKRB1,
BDNF, BECN1, BET1, BHLHE40, BHLHE41, BIRC2, BIRC3, BIRC6, BIRC8, BMAL1, BMP6, BMPR1A, BMPR1B, BMPR2, BMS1, BPGM, BRCA2, BUB1, BUB1B, BUB3, C1D, C1GALT1, C1GALT1C1, CAB39, CAB39L,
CACNA2D1, CACYBP, CALD1, CALM3, CAMK2D, CANX, CAPN2, CASK, CASP3, CAV1, CAV2, CBL, CBLB, CCDC6, CCL20, CCL7, CCNA2, CCNE2, CCNG1, CCNG2, CCNH, CD164, CD2AP, CD44, CD47,
CDC14B, CDC14C, CDC16, CDC23, CDC26, CDC27, CDC40, CDC5L, CDC6, CDC7, CDK1, CDK6, CDK7, CDKN1B, CDKN2A, CDKN2B, CDO1, CEPT1, CFL2, CFLAR, CHEK1, CHMP1B, CHMP2B, CHMP5, CHSY1,
CHUK, CIRSR, CLN5, CLOCK, CLTC, CMAS, CMPK1, CNOT1, CNOT2, CNOT4, CNOT6, CNOT6L, CNOT7, CNOT8, COL1A2, COL3A1, COL5A2, COX11, COX7B, CPOX, CPSF2, CPSF6, CREB1, CREB3L2, CREB5,
CRK, CRLS1, CRNKL1, CRY1, CSAD, CSGALNACT1, CSGALNACT2, CSNK1A1, CSNK2A1, CSNK2A3, CSTF2T, CSTF3, CTBP2, CTNNB1, CTSC, CTSO, CUL1, CUL2, CUL3, CUL4A, CUL4B, CUL5, CWC15, CXCL1, CXCL2,
CXCL3, CXCL5, CXCL6, CYCS, CYLD, CYP2R1, CYP2U1, DAAM1, DAB2, DARS1, DBF4, DBT, DCK, DCLRE1C, DCN, DCP1A, DCP2, DCTN4, DCTN6, DDX20, DDX3X, DDX42, DDX46, DDX5, DDX6,
DGKE, DHFR, DHFR2, DHX15, DHX36, DIAPH2, DIAPH3, DIS3, DKK2, DLAT, DLD, DLG1, DMD, DNA2, DNAJA1, DNAJA2, DNAJB11, DNAJC10, DNAJC3, DNAJC6, DNM1L, DOCK1, DPM1, DPYD, DSP,
DTX3L, DUSP10, DUSP6, DUT, DYNC1I2, DYNC1LI1, DYNC1LI2, DYNC2H1, DYNC2LI1, E2F3, EDEM1, EDEM3, EDNRA, EDNRB, EEA1, EEF1A1, EEF1A1P5, EFNB2, EGFR, EGLN1, EIF2AK2, EIF2AK3, EIF2AK4, EIF2S1, EIF2S2,
EIF2S3, EIF2S3B, EIF3A, EIF3E, EIF3F, EIF3H, EIF3J, EIF4B, EIF4E, EIF4G2, EIF4G3, EIF5, EIF5B, ELK4, ELOC, ENAH, ENOPH1, ENPP1, ENTPD4, ENTPD5, EP300, EPB41L2, EPB41L3, EPHA4, EPRS1,
EPS15, ERBIN, ERCC4, ERCC5, ERCC6, ERCC8, EREG, ERLEC1, ERO1A, ERO1B, ETF1, ETNK1, ETS1, EXOSC6, EXOSC8, EXOSC9, EXT1, EXTL2, F2R, FANCL, FAR1, FAR2, FARSB, FAS, FBXL3,
FBXO5, FBXW11, FBXW7, FCF1, FDFT1, FER, FGF2, FGF7, FIP1L1, FMN2, FN1, FOXO1, FOXO3, FPGT, FRS2, FST, FUT4, FUT8, FZD1, FZD6, GAB1, GALC, GALNT1, GALNT12, GALNT5,
GALNT7, GART, GBE1, GCH1, GCLC, GCLM, GDA, GEMIN2, GFPT1, GGCT, GGH, GGPS1, GHR, GJA1, GLCE, GLS, GNA13, GNAI1, GNAI3, GNAQ, GNAS, GNB4, GNG10, GNG12, GNG2,
GNL2, GNPAT, GNPDA2, GNPNAT1, GNPTAB, GOSR1, GPAM, GPD2, GRIA3, GRK3, GSK3B, GSPT1, GSPT2, GSTM3, GTF2A1, GTF2A2, GTF2B, GTF2E1, GTF2F2, GTF2H1, GTF2H2, GTF2H2C, GTF2H2C_2, GTF2H3, GTF2H5,
GTPBP4, GUCY1A2, GUCY1B1, HBS1L, HDAC2, HEATR1, HERC1, HERC4, HGF, HIBCH, HIF1A, HMGCR, HMGCS1, HMMR, HNRNPA1, HNRNPA1L2, HNRNPA1L3, HNRNPA3, HNRNPC, HNRNPCL1, HNRNPCL2, HNRNPCL4, HNRNPU, HPRT1, HSD17B12,
HSD17B4, HSP90AA1, HSP90AA4P, HSP90B1, HSP90B2P, HSPA4L, HSPA9, HSPD1, HSPH1, IARS1, IARS2, ID4, IDE, IDH1, IDH3A, IDS, IFNAR1, IFNE, IFNGR1, IFT57, IGF1, IL11, IL13RA1, IL13RA2, IL18R1,
IL1A, IL1B, IL1R1, IL1RAP, IL6ST, IL7R, IMPA1, INHBA, INPP4A, INPP4B, IPMK, IQGAP1, IRAK3, IRS1, ITCH, ITGA1, ITGA2, ITGA4, ITGAV, ITGB1, ITGB8, ITPR1, ITPR2, JAK1, JAK2,
JUN, KAT2B, KCNJ15, KCNJ2, KCNMA1, KDSR, KIDINS220, KITLG, KLHL13, KLHL9, KMT5B, KPNB1, KRAS, KYAT3, KYNU, LAMA2, LAMA4, LAMB1, LAMP2, LAMTOR3, LCLAT1, LDHB, LEPR, LIFR, LIG4,
LIPT1, LMAN1, LPAR1, LPCAT2, LPGAT1, LRP6, LSM1, LSM5, LYPLA1, MAD2L1, MAGI1, MAGI3, MAGOH, MAGOHB, MALT1, MAML2, MAN1A1, MAN1A2, MAN2A1, MAP2K4, MAP3K1, MAP3K13, MAP3K2, MAP3K20, MAP3K4,
MAP3K5, MAP3K7, MAP4K3, MAP4K4, MAPK1, MAPK8, MAPK9, MARCKS, MAT2B, MBOAT2, MBTPS2, MCEE, MDM2, MDM4, MDN1, ME1, MEF2C, MET, MFSD8, MGAT2, MGST1, MID1, MINPP1, MITF, MME,
MMUT, MNAT1, MPDZ, MPHOSPH10, MRE11, MSH2, MSH3, MSH6, MSI2, MSMO1, MTAP, MTHFD1, MTHFD2, MTHFD2L, MTR, MTREX, MYO10, NAA38, NAE1, NAMPT, NANP, NARS1, NARS2, NAT1, NAT2,
NBN, NCBP1, NCBP2, NCBP2L, NCK1, NCKAP1, NDUFA5, NDUFB3, NDUFB6, NDUFS1, NDUFS4, NECTIN3, NEDD4, NEDD4L, NF1, NFAT5, NFATC2, NFE2L2, NGLY1, NLK, NMD3, NME7, NMNAT2, NMRK1, NNT,
NOP58, NRAS, NRP1, NSD1, NSD3, NT5E, NTN4, NUDT12, NUDT21, NUDT5, NUMB, NUP107, NUP133, NUP153, NUP155, NUP35, NUP50, NUP54, NUP58, NUP98, NXT2, OAT, OCLN, ORC2, ORC3,
ORC4, ORC5, OSMR, OXCT1, P4HA1, PABPC1L, PABPN1, PAFAH1B1, PAFAH1B2, PAICS, PAIP1, PAK2, PALS1, PAN3, PANK1, PANK2, PANK3, PAPOLA, PAPOLG, PARVA, PCCA, PCF11, PCNA, PDCD6IP, PDE1A,
PDE3A, PDE3B, PDE4D, PDE7A, PDE7B, PDE8A, PDGFC, PDGFD, PDGFRA, PDHX, PDK1, PDSS1, PDSS2, PEX1, PEX13, PEX2, PEX3, PGAP1, PGM2, PGM3, PHAX, PHKB, PI4K2B, PIAS1, PIAS2,
PIGA, PIGB, PIGF, PIGK, PIGL, PIGM, PIGN, PIGW, PIGX, PIK3C2A, PIK3C3, PIK3CA, PIK3CB, PIK3R1, PIK3R4, PIKFYVE, PIWIL4, PLA2G12A, PLA2G4A, PLA2R1, PLAA, PLCB1, PLD1, PLOD2, PLRG1,
PMAIP1, PNN, PNPT1, POLA1, POLG2, POLR2B, POLR2J, POLR2J2, POLR2J3, POLR2K, POLR3B, POLR3F, POLR3G, POMP, PON2, PPA1, PPA2, PPARA, PPAT, PPID, PPM1A, PPM1B, PPM1D, PPP1CB, PPP1CC,
PPP1R12A, PPP2CA, PPP2R1B, PPP2R2A, PPP2R3A, PPP2R3C, PPP2R5A, PPP2R5C, PPP2R5E, PPP3CA, PPP3R1, PRICKLE2, PRKAA1, PRKAB2, PRKACB, PRKAG2, PRKAR1A, PRKCI, PRKDC, PRKG1, PRPF18, PRPF38A, PRPF38B, PRPF40A, PRPS2,
PSAT1, PSD3, PSMA1, PSMA2, PSMA3, PSMA4, PSMA5, PSMC2, PSMC6, PSMD1, PSMD12, PSMD14, PSMD6, PSME4, PTCH1, PTEN, PTGS2, PTK2, PTPN11, PTPRF, PTPRJ, PTS, RAB11A, RAB11FIP2, RAB22A,
RAB27B, RAB3B, RAB5A, RABEP1, RAD21, RAD23B, RAD50, RAD51C, RAD54B, RALA, RALBP1, RAN, RANBP2, RAP1A, RAP1B, RAP1BL, RAPGEF2, RARS1, RASA1, RASA2, RB1, RBL2, RBM17, RBM25, RBM28,
RBMX, RBPJ, RCHY1, RCOR1, RDH11, RDH8, RDX, REST, REV3L, RFC1, RFC3, RFC4, RFK, RHOQ, RICTOR, RIGI, RIOK1, RIOK2, RIPK2, RNASEH2B, RNGTT, RNMT, ROBO1, ROCK1, ROCK2,
RORA, RPE, RPEL1, RPP40, RPS6KA3, RPS6KA5, RPS6KB1, RRAS2, RRM1, RRM2, RRM2B, RUNX1, RUNX1T1, SAP18, SAR1A, SAR1B, SCARB2, SCP2, SDC2, SDHA, SDHD, SEC23A, SEC24A, SEC24B, SEC24D,
SEC62, SEC63, SEH1L, SEL1L, SELENOI, SEMA3A, SEMA3C, SEMA5A, SEMA6D, SENP2, SEPHS1, SEPSECS, SESN3, SETD2, SETD7, SETDB2, SF3B1, SF3B6, SGCB, SGCD, SGMS1, SGMS2, SGPP1, SH2B3, SH3GLB1,
SIAH1, SIKE1, SIN3A, SKIC3, SKP2, SLC11A2, SLC12A2, SLC33A1, SLC4A4, SLC8A1, SLIT2, SLK, SLU7, SMAD1, SMAD2, SMAD4, SMAD5, SMAD9, SMC1A, SMC3, SMG1, SMN1, SMN2, SMS, SMURF2,
SNAI2, SNAP23, SNRPA1, SNRPB2, SNRPD1, SNRPE, SNW1, SOCS4, SOCS5, SOD2, SOS1, SOS2, SPCS3, SPIRE1, SPRED1, SPTLC1, SPTLC2, SQLE, SRGAP1, SRP19, SRP54, SRP72, SRP9, SRSF1, SRSF10,
SRSF3, SRSF4, SRSF5, SRSF6, SRSF7, SRSF8, SSBP1, SSR1, SSR3, SSX2IP, STAG1, STAG2, STAM2, STAT1, STK3, STK4, STON1, STON1-GTF2A1L, STRAP, STT3B, STX12, STX16, STX17, STX2, STX6,
STX7, SUCLA2, SUCLG2, SUGT1, SUMO1, SUV39H2, SYF2, SYNJ1, SYNJ2, TAB2, TAB3, TAF1, TAF13, TAF1L, TAF2, TAF4B, TAF5, TAF5L, TAF7, TAF9, TAF9B, TANK, TAOK1, TAOK3, TARS1,
TARS3, TBK1, TBL1XR1, TBPL1, TCERG1, TFAM, TFRC, TGDS, TGFB2, TGFBR1, TGS1, THBS1, THOC1, THOC2, THOC7, TIAM2, TJP1, TJP2, TLR4, TNC, TNFAIP3, TNFSF11, TNFSF13B, TNFSF15, TPM1,
TPR, TRA2A, TRA2B, TRAF5, TRAF6, TRAM1, TRIM37, TRIP12, TRNT1, TRPC1, TSLP, TTK, TUSC3, TXNRD1, U2AF1, U2SURP, UAP1, UBA2, UBA3, UBA6, UBE2B, UBE2D1, UBE2D3, UBE2E1, UBE2G1,
UBE2H, UBE2J1, UBE2K, UBE2N, UBE2NL, UBE2Q2, UBE2W, UBE3A, UBE3C, UBE4A, UBQLN1, UBQLN2, UBR5, UGCG, UGDH, UGGT1, UGGT2, UGP2, ULK2, UPF2, UPF3A, UPF3B, UPRT, UQCRC2, USP8,
UTP14A, UTP14C, UTP15, UTP18, VAMP4, VAMP7, VAPA, VAV3, VEGFA, VPS36, VPS37A, VPS45, VPS4B, VTA1, VTI1A, VTI1B, WARS2, WASF1, WASF3, WASL, WDR3, WDR36, WDR43, WDR75, WNT5A,
WWP1, XIAP, XPA, XPO1, XPOT, XRCC4, XRCC5, XRN1, XRN2, YES1, YOD1, YWHAB, YWHAZ, ZCCHC7, ZFYVE16, ZMAT3
